GO term: ERBB2-ERBB4 signaling pathway
Species: Macaca mulatta
Database: Gene Ontology annotations
Description: The series of molecular signals initiated by binding of a ligand to a ERBB4 receptor on the surface of a cell, followed by transmission of the signal by a heterodimeric complex of ERBB2 and ERBB4. ERBB2, which does not bind any known ligand, is activated through formation of a heterodimer with another ligand-activated ERBB family member such as ERBB4.
Identifier: GO:0038135
Synonyms: ERBB2-ERBB4 signalling pathway; HER2-HER4 signaling pathway
Parent terms: is a ERBB2 signaling pathway; is a ERBB4 signaling pathway
Aspect: biological process
Evidence codes: IEA electronic annotation

Genes annotated directly: involved in, IEA (5):
- ERBB4 (erb-b2 receptor tyrosine kinase 4)
- HBEGF (heparin binding EGF like growth factor)
- ERBB2 (erb-b2 receptor tyrosine kinase 2)
- NRG1 (neuregulin 1)
- EREG (epiregulin)
